DR1 (down-regulator of transcription 1)
Homo sapiens, ChEA3 tissue library, retina

Content: genes co-expressed with the factor in samples of this tissue

Co-expressed genes (300):
NOM1, UBA6, G3BP1, UTP25, MRE11, BMS1, PTBP3, MOB1A, ETV3, RAD18, OSBPL8, GPSM2, HEATR1, ZBTB2, NUP43, SMC2, COG5, HBS1L, ATAD2, TFAM, ANAPC1, UTP20, MTRR, ACAP2, RP11-564D11.3,
ZNF367, ECT2, PDS5A, AGPS, BROX, TMEM65, AMMECR1L, TRIP12, PPP2R1B, LARS1, CACUL1, ANKLE2, DENR, CSNK1G3, CEP83, FAM91A1, HAUS6, CHRAC1, NAA15, WASHC4, TTF2, RBBP5, VSIG10, IARS1, DDIAS,
DSCC1, CD2AP, PRKCI, PNPT1, PRPF40A, CUL2, CHORDC1, CEP57L1, IPO11, GNPNAT1, NSMAF, DDX21, RPAP3, PSME4, SYNCRIP, BCL10, SGO1, BEND3, SUPV3L1, CCDC18, TEAD1, CCDC50, GSTCD, RRP15, EIF2S1,
LARP4B, GAS2L3, PRIM2, LRRFIP1P1, VPS4B, NOL9, PEX13, AP1AR, CHUK, SMC5, RAD50, DCLRE1B, ZBED6, MAPK14, OTUD4, RAET1K, ZW10, ZNHIT6, CCDC77, POLQ, SET, SGO2, NME6, NEDD1, NUP205,
MOB1B, CENPK, ZSCAN20, MFN1, UTP15, MTBP, C5orf34, DDX52, FANCD2, WEE1, UBE3C, SHQ1, TAF5L, CNEP1R1, SLC67A2, OTUD6B, NCBP1, TEP1, DCLRE1C, PRXL2C, MASTL, MTHFD2, STIL, ZMYM1, CNTF,
RPE, PPP2R2A, TMA16, HDIP1, UGGT1, OTULIN, ORC2, ATG12, BMP2K, TAF5, POLE3, PUS10, HUS1, PTPN12, EIF1AD, AIRIM, CNOT9, NUFIP1, BAZ1B, FBXW2, STRN, DDX31, YTHDF3, POLR3G, UVSSA,
KIF24, DNAJC13, GPD2, ZWINT, PFN1P2, VHL, RP11-465B22.3, EDRF1, EXOSC3, CENPL, TCEA1P4, HSPH1, WDR12, DGKH, CSTF3, TMEM181, MBOAT1, TRNT1, FIGNL1, NECTIN3, FANCC, MEX3D, VRK2, B3GALNT2, CIP2A,
EMC3-AS1, GINS4, UTP11, DCAF10, WDR36, TMEM39A, GNB4, POLR2D, PKN2, TBC1D15, RNF168, SKA1, CDC42SE1, C1orf174, ETF1, MRPL19, STARD4, TAF2, SBNO1, NOL10, SPOPL, TMPO, TOPBP1, RP11-397P13.7, AGO2,
STK4, PARPBP, CHEK1, DNAAF10, TCP11L1, NOL8, TOR1AIP2, ZCCHC9, SLC30A7, HAUS2, SLC25A51, SRFBP1, EPRS1, AUNIP, GGH, BRCA2, KCTD9, UMPS, NCAPD3, SKIC3, SMC4, WDR55, LRR1, SASS6, SERP1,
OSBPL3, LTV1, POLE, NEMP1, TPM3, GTPBP8, GTF2H2C, FOXN2, HNRNPA1P49, NUP98, RFC5, ACER3, RNASEH1, VTI1A, DBF4, XPO1, ORC6, RPF2, EPG5, DTL, NUDCD1, SNX16, PANX1, MTFR2, ABCE1,
BAZ1A, ROCK1, NUP153, GPHRA, MIER1, KIF18A, TMX2P1, HNRNPA1P59, SLC25A37, MIS18BP1, MTR, HDAC1, DIO1, SATB2, OXSR1, ICE1, FMNL3, PRKDC, ORC1, KIF14, ARHGEF2, USP14, RAP2B, MPZL1, CHD1,
RP11-488L18.4, MELK, SUV39H2, NCAPG2, YTHDF2, MTF1, CD46, SPDYE6, CDC25A, TRIM59, LSM8, ECPAS, KNTC1, UHMK1, G2E3, RFC3, MCMBP, UBR4, POLR1B, IFRD1, TIMM23B, EXOG, PAXIP1, ESCO2, WRN
